CDK17 (cyclin dependent kinase 17)
Homo sapiens, KEA3, GTEx.coexp library

Content: genes co-expressed with the kinase across GTEx samples

Co-expressed genes (300):
AASDHPPT ABI2 ACTR3B ADGRB2 ADISSP AJAP1 AK5 AKAP11 AKAP5 AMZ1 ANGEL2 ANKRD34B ANKRD63 ANKS1B ANO3 APP ARF3 ARHGEF9 ARNT2 ARPP19 ARPP21 ASIC1 ATL1 ATP2B1 ATP2B1-AS1
ATP9A BCR BEX4 C1orf52 C1QTNF4 C2orf80 C4orf50 C6orf141 CACNA1E CACNG4 CADM2 CALM2 CAMK1G CAMKV CAMSAP2 CD200 CDH8 CDH9 CELF2-DT CELF5 CFAP20DC-AS1 CHIC1 CLVS1 CNMD CNRIP1
CORO2B CSMD2 CSMD3 CSRNP3 CTXN1 CXXC4-AS1 CYP46A1 DACH2 DCLK2 DCTN1-AS1 DCX DDHD2 DENND5A DGKB DGKH DIPK1A DLG2 DLG4 DLGAP3 DLL3 DLX6 DNAL1 DOCK4 DPYSL2 DRD1
DRD3 DSCAML1 EFNB3 ELMO1 ELMOD1 ENOPH1 EPHX4 FAM171A1 FAM171B FAM237A FBXL16 FGF13 FKBP1A FKBP1B FOXG1 FRMPD4 FRRS1L FYN GABBR1 GABRA2 GABRA4 GABRA5 GABRB3 GAD1 GAD2
GNAL GNAO1 GNAQ GNB1 GNG7 GPC5 GPM6B GPR149 GPR158-AS1 GPR27 GPR52 GPR6 GPR88 GRIA2 GRIA3 GRID1 GRIK4 GRIN2B GRM3 GUCY1A2 GUCY1B1 HABP4 HACE1 HCN2 HDGFL3
HEY1 HMGCLL1 HPCA HRH3 HS3ST5 HTR1D HTR2C HTR6 ICAM5 IDS IMPG1 INHBA-AS1 INSYN2A JAKMIP1 JPH4 KCNA4 KCNF1 KCNH4 KCNIP1 KCNK4 KCNQ3 KCTD17 KCTD4 KHDRBS2 KIRREL3
KLHL2 LAMP5 LGI1 LHFPL3 LINC00290 LINC00641 LINC01122 LINC01551 LINC01616 LINC02299 LINC02346 LINC02525 LMF1 LMO3 LRRC4C LRRC7 LRRTM1 LRRTM2 LRRTM3 LRTM2 LSAMP LZTS1 MAPK1 MATR3 MCTP1
MIR9-2HG MMD MMP17 MYT1L MZT1 NBAT1 NCAM2 NCDN NECAB1 NECAB2 NETO1 NETO2 NGEF NIM1K NORAD NOVA2 NSG2 OBSCN-AS1 OMG OPRK1 OTOF PALM PALM2AKAP2 PCDH8 PCP4
PCYT1B PDE10A PDE1B PDE7B PDYN PEA15 PENK PIANP PITPNC1 PJA2 PLCB1 PLPPR1 PLPPR3 PLPPR4 PLPPR5 PNMA2 POU3F4 PPFIA2 PPP1R16B PPP1R1B PPP2R2B PPP2R2C PPP3CA PPP3R1 PPP4R4
PREPL PREX2 PRKACB PRKCB PRKCG PRMT8 PRNP PSD PTPN5 PTPRA RAB40B RAB6A RAP2A RAPGEF4-AS1 RASD2 RESP18 RGS20 RGS7 RGS9 ROBO2 RPRML RTN4 SCAMP1 SCN3A SCN4B
SEMA6B SEPTIN7 SERINC1 SGIP1 SH2D5 SHISA7 SHISA9 SLC1A2 SLC24A2 SLC25A23 SLC2A13 SLC32A1 SLC35F1 SLC9A6 SLITRK2 SMIM45 SNN SNTG1 SNX32 SORCS3 SOWAHA SOX1-OT SP9 SPEF1 SPOCK3
SPRED1 ST8SIA3 SYNDIG1L SYNPR SYT11 TAC1 TCAF1 THRA THY1 TMBIM7P TMEFF1 TMEM158 TMEM271 TRAF3IP2-AS1 TSPAN7 TUNAR VSTM2A VSTM2B WASF1 WNT10B WNT8A YJEFN3 ZC3H12B ZDHHC17 ZNF529
